# Bardet-Biedl syndrome 14

Organism: Xenopus laevis
Source: Alliance of Genome Resources disease annotations
Evidence codes: IEA electronic annotation

A Bardet-Biedl syndrome that has material basis in homozygous mutation in the CEP290 gene on chromosome 12q21.

Associated genes (2):
- tmem67.S (transmembrane protein 67 S homeolog): implicated via orthology, IEA based on TMEM67 (Hsa)
- cep290.L (centrosomal protein 290 L homeolog): implicated via orthology, IEA based on CEP290 (Hsa)

Identifier: DOID:0110136
Synonyms: BBS14
Parent terms: is a Bardet-Biedl syndrome
